Structure: myometrium
Species: Mus musculus
Database: Alliance of Genome Resources curated wild-type expression
Identifier: EMAPA:29923
Parent terms: part of uterus
Child terms with annotated genes: myometrium inner circular smooth muscle layer (10); myometrium outer longitudinal smooth muscle layer (8)
Aspect: anatomical structure

Genes expressed here (96):
- Lamc1 (laminin, gamma 1): (TS28, RNA in situ) PMID:8286607
- Pde11a (phosphodiesterase 11A): (TS28, immunohistochemistry) PMID:33127481
- Amhr2 (anti-Mullerian hormone type 2 receptor): (TS28, RNA in situ) PMID:31232694; (TS28, knock-in reporter) PMID:10571183; 1 more
- Timp1 (tissue inhibitor of metalloproteinase 1): (TS28, RNA in situ) PMID:7626795
- Adamts4 (ADAM metallopeptidase with thrombospondin type 1 motif 4): (TS28, knock-in reporter)
- Pkd1 (polycystin 1, transient receptor potential channel interacting): (TS28, RNA in situ) PMID:10781953
- Pth1r (parathyroid hormone 1 receptor): (TS28, immunohistochemistry) PMID:10330492
- Cmklr1 (chemerin chemokine-like receptor 1): (TS28, RNA in situ) PMID:9144535
- Nid1 (nidogen 1): (TS28, RNA in situ) PMID:8286607
- Pdgfb (platelet derived growth factor subunit B): (TS28, RNA in situ) PMID:7588258; (TS28, immunohistochemistry) PMID:7588258
- Esrra (estrogen related receptor, alpha): (TS28, knock-in reporter)
- Hnrnpl (heterogeneous nuclear ribonucleoprotein L): (TS28, immunohistochemistry) PMID:37148985
- Ehd1 (EH-domain containing 1): (TS28, immunohistochemistry) PMID:10395801
- Baalc (brain and acute leukemia, cytoplasmic): (TS28, immunohistochemistry) PMID:15749074
- Pkd2 (polycystin 2, transient receptor potential cation channel): (TS28, RNA in situ) PMID:10781953
- Mmp17 (matrix metallopeptidase 17): (TS28, knock-in reporter)
- Efemp2 (epidermal growth factor-containing fibulin-like extracellular matrix protein 2): (TS28, knock-in reporter)
- Flt1 (FMS-like tyrosine kinase 1): (TS28, northern) PMID:7490564
- Adamts5 (ADAM metallopeptidase with thrombospondin type 1 motif 5): (TS28, knock-in reporter)
- Fzd10 (frizzled class receptor 10): (TS28, knock-in reporter)
- Pcdh1 (protocadherin 1): (TS28, RNA in situ) PMID:18729229
- Tgfbr1 (transforming growth factor, beta receptor I): (TS28, knock-in reporter)
- Mylk (myosin, light polypeptide kinase): (TS28, RNA in situ) PMID:11121372
- Penk (preproenkephalin): (TS28, RNA in situ) PMID:9746745
- Mtmr2 (myotubularin related protein 2): (TS28, knock-in reporter)
- Mmp2 (matrix metallopeptidase 2): (TS28, RNA in situ) PMID:7626795; (TS28, RNA in situ) PMID:10090151
- Ifngr1 (interferon gamma receptor 1): (TS28, RNA in situ) PMID:8182339
- Grik5 (glutamate receptor, ionotropic, kainate 5 (gamma 2)): (TS28, knock-in reporter)
- Sema6c (sema domain, transmembrane domain (TM), and cytoplasmic domain, (semaphorin) 6C): (TS28, knock-in reporter)
- Slc40a1 (solute carrier family 40 (iron-regulated transporter), member 1): (TS28, knock-in reporter)
- Lmbr1l (limb region 1 like): (TS28, knock-in reporter)
- Grk5 (G protein-coupled receptor kinase 5): (TS28, knock-in reporter)
- Axl (AXL receptor tyrosine kinase): (TS28, knock-in reporter)
- Hmx3 (H6 homeobox 3): (TS28, RNA in situ) PMID:9435283
- Hspg2 (perlecan (heparan sulfate proteoglycan 2)): (TS28, RNA in situ) PMID:9142982; (TS28, immunohistochemistry) PMID:10352025
- Pdgfa (platelet derived growth factor, alpha): (TS28, RNA in situ) PMID:7588258; (TS28, immunohistochemistry) PMID:7588258
- Col3a1 (collagen, type III, alpha 1): (TS28, RNA in situ) PMID:8785585
- Pam16 (presequence translocase-asssociated motor 16): (TS28, immunohistochemistry) PMID:12704206
- Postn (periostin, osteoblast specific factor): (TS28, RNA in situ) PMID:11335131
- Lamb1 (laminin B1): (TS28, RNA in situ) PMID:8286607
- Atp8a1 (ATPase phospholipid transporting 8A1): (TS28, knock-in reporter)
- Pgr (progesterone receptor): (TS28, immunohistochemistry) PMID:23307470
- Oprk1 (opioid receptor, kappa 1): (TS28, RNA in situ) PMID:9746745
- Chrdl1 (chordin-like 1): (TS28, RNA in situ) PMID:14660436
- Limk2 (LIM domain kinase 2): (TS28, immunohistochemistry) PMID:16399995
- Tead3 (TEA domain family member 3): (TS28, RNA in situ) PMID:9671946
- Ctnna1 (catenin alpha 1): (TS28, immunohistochemistry) PMID:8821035
- Trim25 (tripartite motif-containing 25): (TS28, RNA in situ) PMID:7592654
- Cacna1c (calcium channel, voltage-dependent, L type, alpha 1C subunit): (TS28, knock-in reporter)
- Pdgfra (platelet derived growth factor receptor, alpha polypeptide): (TS28, RNA in situ) PMID:7588258
- Ly6k (lymphocyte antigen 6 family member K): (TS28, immunohistochemistry) PMID:20920470
- Fn1 (fibronectin 1): (TS28, immunohistochemistry) PMID:8937746
- Ostf1 (osteoclast stimulating factor 1): (TS28, knock-in reporter) PMID:28936620
- Gja1 (gap junction protein, alpha 1): (TS28, immunohistochemistry) PMID:32667624
- Col6a2 (collagen, type VI, alpha 2): (TS28, immunohistochemistry) PMID:8806434
- Lats2 (large tumor suppressor 2): (TS28, knock-in reporter)
- Ppm1f (protein phosphatase 1F (PP2C domain containing)): (TS28, knock-in reporter)
- Adipor2 (adiponectin receptor 2): (TS28, knock-in reporter)
- Hmx2 (H6 homeobox 2): (TS28, RNA in situ) PMID:9435283
- Ppard (peroxisome proliferator activator receptor delta): (TS28, knock-in reporter)
- Tnfrsf1a (tumor necrosis factor receptor superfamily, member 1a): (TS28, RNA in situ) PMID:21153132
- Kdr (kinase insert domain protein receptor): (TS28, northern) PMID:7490564
- Adamts9 (ADAM metallopeptidase with thrombospondin type 1 motif 9): (TS28, RNA in situ) PMID:15939373
- Mapkapk2 (MAP kinase-activated protein kinase 2): (TS28, knock-in reporter)
- Ptch2 (patched 2): (TS28, knock-in reporter)
- Gsk3b (glycogen synthase kinase 3 beta): (TS28, knock-in reporter)
- Timp2 (tissue inhibitor of metalloproteinase 2): (TS28, RNA in situ) PMID:9285822
- Mmp16 (matrix metallopeptidase 16): (TS28, knock-in reporter)
- Hoxa10 (homeobox A10): (TS28, RNA in situ) PMID:7700356
- Tagln (transgelin): (TS28, RNA in situ) PMID:8575061
- Acvrl1 (activin A receptor, type II-like 1): (TS28, knock-in reporter)
- Hmox1 (heme oxygenase 1): (TS28, immunohistochemistry) PMID:15081633
- Thbd (thrombomodulin): (TS28, immunohistochemistry) PMID:28306049
- Col6a1 (collagen, type VI, alpha 1): (TS28, immunohistochemistry) PMID:8806434
- Gaa (glucosidase, alpha, acid): (TS28, RNA in situ) PMID:10233847
- Abhd2 (abhydrolase domain containing 2): (TS28, knock-in reporter) PMID:15721306
- Ppm1g (protein phosphatase 1G (formerly 2C), magnesium-dependent, gamma isoform): (TS28, knock-in reporter)
- Chrdl2 (chordin-like 2): (TS28, RNA in situ) PMID:14660436
- Acta2 (actin alpha 2, smooth muscle, aorta): (TS28, immunohistochemistry) PMID:32667624
- Vegfa (vascular endothelial growth factor A): (TS28, northern) PMID:7490564
- Adgre5 (adhesion G protein-coupled receptor E5): (TS28, knock-in reporter)
- Pdgfrb (platelet derived growth factor receptor, beta polypeptide): (TS28, immunohistochemistry) PMID:7588258; (TS28, RNA in situ) PMID:7588258
- Sema5a (sema domain, seven thrombospondin repeats (type 1 and type 1-like), transmembrane domain (TM) and short cytoplasmic domain, (semaphorin) 5A): (TS28, knock-in reporter)
- Gabbr1 (gamma-aminobutyric acid type B receptor subunit 1): (TS28, knock-in reporter)
- Hmx1 (H6 homeobox 1): (TS28, RNA in situ) PMID:9435283
- Ly6a (lymphocyte antigen 6 family member A): (TS28, RNA in situ) PMID:11139227; (TS28, immunohistochemistry) PMID:11139227
- Lmo4 (LIM domain only 4): (TS28, knock-in reporter) PMID:15805422; (TS28, immunohistochemistry) PMID:15805422
- Esr1 (estrogen receptor 1 (alpha)): (TS28, immunohistochemistry) PMID:1874174; (TS28, immunohistochemistry) PMID:23307470
- Olr1 (oxidized low density lipoprotein (lectin-like) receptor 1): (TS28, RT-PCR) PMID:18474940
- Ctnnb1 (catenin beta 1): (TS28, immunohistochemistry) PMID:8821035
- Slc9a6 (solute carrier family 9 (sodium/hydrogen exchanger), member 6): (TS28, knock-in reporter)
- Col6a3 (collagen, type VI, alpha 3): (TS28, immunohistochemistry) PMID:8806434
- Grm7 (glutamate receptor, metabotropic 7): (TS28, knock-in reporter)
- Sparc (secreted acidic cysteine rich glycoprotein): (TS28, immunohistochemistry) PMID:40544540
- Blvra (biliverdin reductase A): (TS28, immunohistochemistry) PMID:15081633
- Myh11 (myosin, heavy polypeptide 11, smooth muscle): (TS28, immunohistochemistry) PMID:11121372; (TS28, knock-in reporter) PMID:33356387

Further genes annotated to more specific terms (7):
Ddr1 Fgf2 Oprm1 Pthlh Rxfp1 Stc1 Usp2
